Organism: Homo sapiens
Source: Comparative Toxicogenomics Database

Marker or mechanism genes (39):
- AGT (angiotensinogen): PMID 12937228, 17890855, 2046802, 25398788, 464098
- AGTR1 (angiotensin II receptor type 1): PMID 17021606
- ALB (albumin): PMID 1011057, 10916085, 12217854, 14514721, 16326737
- ALOX5AP (arachidonate 5-lipoxygenase activating protein): PMID 12649539
- APOE (apolipoprotein E): PMID 20842518
- B2M (beta-2-microglobulin): PMID 33857584
- CLCN5 (Cl-/H+ antiporter 5): PMID 15719255
- CTSB (cathepsin B): PMID 3669494
- CTSL (cathepsin L): PMID 3669494
- CYBB (cytochrome b-245 beta chain): PMID 20116427
- DNASE1 (deoxyribonuclease 1): PMID 22479529
- DPP4 (dipeptidyl peptidase 4): PMID 2880436
- FAS (Fas cell surface death receptor): PMID 26590112, 33632240, 36999444
- GUSB (glucuronidase beta): PMID 2880436
- HAVCR1 (hepatitis A virus cellular receptor 1): PMID 19225054
- HLA-B (major histocompatibility complex, class I, B): PMID 3459889, 3487119, 6376799, 6770269
- HLA-DQA1 (major histocompatibility complex, class II, DQ alpha 1): PMID 11436868
- HLA-DRB1 (major histocompatibility complex, class II, DR beta 1): PMID 11436868, 6420562
- IFNG (interferon gamma): PMID 3091246, 8289579
- LEP (leptin): PMID 25205467
- LEPR (leptin receptor): PMID 36066211
- LMX1B (LIM homeobox transcription factor 1 beta): PMID 19147669, 20199424
- MPV17 (mitochondrial inner membrane protein MPV17): PMID 18818194
- MUC16 (mucin 16, cell surface associated): PMID 12169874
- NCK1 (NCK adaptor protein 1): PMID 19443634
- NCK2 (NCK adaptor protein 2): PMID 19443634
- NPHS1 (NPHS1 adhesion molecule, nephrin): PMID 12012391, 16687628, 20071462
- NR4A1 (nuclear receptor subfamily 4 group A member 1): PMID 24722447
- PAK1 (p21 (RAC1) activated kinase 1): PMID 20071462
- PAK2 (p21 (RAC1) activated kinase 2): PMID 20071462
- POMC (proopiomelanocortin): PMID 4368615
- PPARA (peroxisome proliferator activated receptor alpha): PMID 16054168
- PTGS2 (prostaglandin-endoperoxide synthase 2): PMID 19643929
- REN (renin): PMID 2046802, 464098
- RHOA (ras homolog family member A): PMID 19955829
- SCNN1A (sodium channel epithelial 1 subunit alpha): PMID 11752024
- SPP1 (secreted phosphoprotein 1): PMID 11972865
- TGFB1 (transforming growth factor beta 1): PMID 12937228
- VEGFA (vascular endothelial growth factor A): PMID 22808199

Therapeutic target genes (4):
- AGT (angiotensinogen): PMID 12937228, 17890855, 2046802, 25398788, 464098
- IL1RN (interleukin 1 receptor antagonist): PMID 9370186
- NPHS1 (NPHS1 adhesion molecule, nephrin): PMID 12012391, 16687628, 20071462
- SOD1 (superoxide dismutase 1): PMID 2273594

Disease: Proteinuria
Identifier: MESH:D011507
